Organism: Mus musculus
Source: Mouse Genome Informatics, Mammalian Phenotype annotations of single-gene genotypes

Genes whose perturbation gives this phenotype (1):
- Dino (damage induced long noncoding RNA): Dino<tm2.1Hyc>/Dino<tm2.1Hyc> PMID:27668660

Further genes annotated to more specific terms (4):
Alkbh7 Glipr1 Oma1 Rad51d

Phenotype: decreased cellular sensitivity to DNA damaging agent induced cell death
reduced incidence of cell death following exposure to agents that cause DNA damage
Identifier: MP:0014042
Synonyms: reduced cellular sensitivity to DNA damaging agent induced cell death
Parent terms: is a decreased sensitivity to induced cell death; is a decreased cellular response to DNA damaging agent
Child terms with annotated genes: decreased cellular sensitivity to alkylating agent induced cell death (4)
